Organism: Homo sapiens
Source: ChIP-Atlas target genes
Method: ChIP-seq peaks within 1 kb of the transcription start site, averaged over public experiments; at most 1,000 genes are listed

Genes ranked by mean peak score (1000):
NPAS4, XKR7, IQSEC3, RBM24, SELENON, RPP14, HTD2, ACSL1, BCAR3, RAB39B, DENND5B, NFX1, MRPL34, ABHD8, HTR5A, ANKRD20A1, ZNF480, TTLL1, PRPF19, DCUN1D1, PIK3CB, TGFA, MYO1C, CELSR3, USP27X,
ARID5A, NT5C3A, NID1, RB1CC1, MED13, VPS35, ME3, SGK1, SCGN, SULT1C2, MTRNR2L2, PUS10, PEX13, ACSL3, TCAF1, RIN3, MEAK7, GLRA1, FRYL, SLC39A14, L1CAM, CPLX2, TLK2, NUDT4, DEF6,
IFT38, ULK1, METTL6, EAF1, PLAA, IFT74, CERS4, EPHA10, PRNP, EEF2K, TUBB6, ERFE, GRK5, CLIC6, NFE2L3, TOB1, P2RY6, RAB37, C1QBP, SRARP, BLCAP, HMGA1, ERICH2, ANKRD42, UNC80,
RBSN, MYOF, BPTF, GNPNAT1, ALG8, ASXL2, PIM3, METTL21A, REEP5, PLS1, CLDN19, BPHL, UFSP1, MAPK8IP2, SNX29, WDR59, EPM2A, EFNB1, SH3BP5, GALE, CAST, HOXB7, CNKSR3, TBX6, MX1,
GMPS, SLC51B, SNX17, MTRNR2L8, EIF2B4, ZNF589, MIA2, BRIP1, GGPS1, ARID4B, FOXP4, RPL27, ZCCHC8, TERF2, SMARCE1, SUCLG1, OPA1, RAB12, CPOX, SST, KTI12, MISP3, LRRC75B, GNAS, IFT70A,
TNFAIP3, TMEM238, RPL28, MICA, CYP4V2, CYB5R4, KIF5C, CHGB, NAA35, PCSK6, TMEM14C, RALGPS2, TMEM41A, BARHL1, LOC100129484, KRT18, WNT2B, DHTKD1, BMPR2, ING5, LHFPL5, PRMT5, ENPP1, ICAM1, PRR12,
SMAP2, PIMREG, KHK, ROCK1, GID8, DIDO1, KIF13A, SSX2IP, GINS3, THRB, PRSS8, IARS1, PPP6R2, SNAP25, PKHD1L1, TTLL11, FBXL17, TMEM220, GDPD5, TMEM68, TGS1, PKP4, MMACHC, CCDC163, NR4A1,
SOD2, KCNH6, IGF2R, PRICKLE1, GOLPH3, SEC23A, PCDHGA10, PAQR8, SLC39A3, SYNE4, TJP2, GPCPD1, PDE4C, UBE2L6, PRMT2, ZBTB45, AP3S2, TATDN3, NSL1, PGAP3, ERBB2, TRMT10C, SPIRE2, TBC1D24, TEDC1,
AURKB, HPCA, TMEM14A, SRFBP1, FDXR, SHF, IL11RA, FGA, KDM4C, RPS6KA2, ALDH16A1, NT5C1A, TRUB2, COQ4, SLC12A5, SH3BGR, LCA5L, ZNF709, STMN3, SEPTIN9, PLCXD2, SHC1, CKS1B, OGDHL, HSD11B2,
THAP9, SEC31A, GNB5, NR6A1, ZCWPW1, MEPCE, LRRC8D, ZCCHC3, VGF, ARHGEF37, CHMP6, NPPB, IRF5, ABT1, WIPF1, PTPRN, PIK3AP1, NUDCD2, HMMR, ADA, TCIRG1, CKS2, HES3, LASP1, AHR,
TIPARP, SLC25A40, SCRT1, PPP2R2C, DBF4, ELAPOR1, AHI1, UBALD2, APCDD1, TBK1, STX10, IER2, SIRT7, MOK, ANK1, RPS27, DCK, VPS33B, DCAF5, XRN2, KIF12, TEFM, LRP10, SMARCD2, TMEM265,
DPH7, GRAMD1A, MAT2B, POLE3, C9orf43, CCDC88A, PHF10, SIPA1L1, VWC2L, RPS3A, HES4, CAPS2, PITPNM2, TCP11L2, PHF21A, CCDC50, RNF130, PDE11A, MED26, ZNF654, CGGBP1, CRH, DKK1, CHRM4, NINL,
HEY2, BRD4, PPIC, AGPAT2, RPS13, DNMT3B, DDX1, UEVLD, MRI1, GDAP1L1, INTS12, GSTCD, COPB1, CITED2, SURF6, GTF3C3, TMEM181, FAIM, TUT7, SLC25A36, SCRT2, AXIN2, NELFA, DHX16, LHX9,
IGF2BP3, SARS1, PLEKHM3, GADD45G, DPF1, STS, PUDP, MMP24, MARCHF4, UGP2, LOC102724594, U2AF1, SVOP, EIF2B5, RGMB, SRRM3, CHGA, TRPM4, HMGN4, SRP19, SNTB2, VIRMA, APPBP2, TBXAS1, RNF41,
HIPK2, ZNF32, NEK5, MAGI3, GUCA2A, FAM76B, CEP57, ZSCAN12, PA2G4, STX16, HS3ST2, DVL3, SCYL1, CCDC92B, SEZ6, PLEKHG4B, UBR5, INTS4, TUBG1, SLC2A4RG, RETREG3, NIN, POLDIP3, H1-0, COMMD2,
CCNC, CLTC, WDR74, AKAP1, HSPB1, SLX1B, SLX1A, BOLA2-SMG1P6, BOLA2B, BOLA2, AKAP7, ACY1, MRPL44, LRRC37A3, RPP40, PIGV, CHRNB2, RRS1, RBM18, MRRF, FAM234A, MERTK, GAS2L1, CD8A, PAFAH2,
KCNK12, CPNE9, KIAA1958, E2F5, HSDL2-AS1, CRB1, MYADM, NABP2, FNTB, DNAJC6, SLC26A2, PIGO, PLA2G4C, MND1, GRM1, DTD2, SLC29A3, PRRC2B, TBC1D19, SLC45A4, FAM227B, DTWD1, ALMS1, YWHAZ, STAT5B,
QDPR, PCSK5, SYNGR1, MOB4, ZNF518A, CHCHD10, CILK1, XPO1, SPHK1, KLC2, ZNF609, ZKSCAN8, TMEM86B, PGBD5, GRM2, APBA1, SDF2L1, NFATC4, MRO, SNAP23, RPS5, STIP1, POLR3E, HMBS, ANKRD36,
NHLRC1, AQP11, PDCD7, GATAD2B, KMT2C, GCFC2, TPD52, CUX2, PLD1, NTSR2, DLC1, SDF4, B3GALT6, YWHAG, MRPL24, ZNF624, PHETA1, ANKRD40, MRPS26, GBX2, DNAJC10, DEDD, ZBTB46, MPHOSPH6, SPRED2,
SERTAD1, NAP1L4, CENPW, RIPK1, PSTK, H4C12, COPS7B, HAUS4, CEP120, KANSL3, ANKRD36C, VTI1B, VPS37D, PEAK1, NFKBIA, NDUFAF5, MPC1, HMG20A, ESF1, DCAF10, PDE2A, H1-4, SPMIP5, PNP, NRSN1,
NDUFB4, TACO1, ELK4, DEF8, CYP20A1, CAMTA1, WDR11, SF3B6, PEX3, FAM228B, ADAT2, LIN7A, FBXO11, SLC48A1, REXO5, PDE1C, HNF1B, ERI2, BBX, AP3B2, TJAP1, PMVK, ZC3H6, PTPN18, PANX1,
MRPL19, LRRC8C, F5, CHN2, RNF2, VRK2, STX18, PPP6R1, TRIP11, PRDM11, ZDHHC7, SRPK2, CPB2, CCDC107, RACGAP1, PSIP1, CCNL1, TRIB3, IFT56, MX2, KCNB1, EXOC2, DUSP10, GRIA2, ARL14EP,
MTF2, KLHL17, ITGB3BP, GNPDA2, EFCAB7, CHD8, TMEM69, GPBP1L1, C12orf57, ABCB1, ONECUT2, KIFAP3, THADA, MED24, GPATCH1, EED, ATP9A, ABCA3, TXNDC12, TDRP, HNF1A, BTF3L4, TMEM242, CCN2, DSTYK,
DPY19L3, CTNNB1, BCAT1, XPO6, RPS10-NUDT3, RPS10, MAP4K3, PSMF1, GJA10, COBLL1, GTF2H2C, GTF2H2, DBR1, RANBP3, KMT2D, FRA10AC1, SLC4A7, TOMM5, POLR2K, CDK5RAP1, MED23, ABHD6, RTTN, PPP1R3C, PIGK,
CTNNBL1, VDAC1, NDUFA12, MRPS24, H4C3, CBLL1, ARHGEF1, SELENOT, NOA1, DLL3, TXNL4A, RBFA, OTUD7B, ZNF512, VPS45, POLR2J3, IST1, DLX1, STEAP2, SLC7A6, PCCA, NEURL2, MTMR9, GPR78, CTSA,
SLC2A4, HM13, ANKHD1-EIF4EBP3, ANKHD1, TMBIM4, SNRPB, GARS1, DUSP6, DTX2, CDKN1A, ZNF341, TTC21B, SEZ6L2, PPARGC1A, PNKD, ASPHD1, AFG1L, RBM45, PCBD2, NEK2, AHCTF1, HUS1, TFB1M, RBBP5, PIGC,
PCNA, GPR137B, PGGT1B, OSGEPL1, KLLN, FILIP1L, ELP1, ABITRAM, MRPL21, IGHMBP2, H1-2, PERM1, CDKN2B, BCL2L13, SUPT3H, SPRYD3, HDDC2, ZSWIM6, SLC27A4, RPH3A, RAD54L2, CTTNBP2, ABCC6, ZFP36, SPATA2,
SF3A3, NPDC1, ZNF230, POLR3B, NAA38, MEGF8, FBXO48, CYB5D1, CDKN2C, APLF, ZNF362, RTN4RL1, DBI, C2orf76, PNO1, HEBP2, H3C2, CRKL, TCTN3, POP7, ZFY, CUEDC1, ZNF691, TNRC6B, PPP1R1B,
EAPP, DNMT3A, ZNF461, VPS13B, NDUFB8, MIER1, DNAI4, DCAF4, BEND3, TIGD1, ELOVL6, EIF4E2, ARPC1A, ZNF76, UBE2K, TGIF1, STXBP3, SLC35A3, NSFL1C, FLOT1, FKBP3, TPD52L2, SVIL, SLC25A10, NDE1,
IQGAP2, CYP27A1, C18orf21, KATNA1, COA1, BICD1, ZBED1, KBTBD7, E2F6, DHRSX, BMPER, ZBED8, SMPDL3A, CLPTM1, CCDC97, SLC7A6OS, PRMT7, MADD, CALD1, TREML1, ANKAR, YAP1, WHAMM, INTS5, HES1,
GMCL1, DCP1A, PKIG, NDUFAF1, LONP2, H4C11, ABCC11, ZSCAN16, VTA1, NMBR, DPY19L4, AURKAIP1, TTI2, PPM1H, CPE, ASAP3, ACSL6, SIRT4, CDC42EP4, TCF20, SYP, STAT1, POMK, NUF2, NDUFC2-KCTD14,
NDUFC2, LOC102723996, ICOSLG, C5orf63, ZSCAN22, SMAD5, KIFC3, COCH, BICDL1, ZSCAN9, TBCD, GLS2, TMEM14B, MIPOL1, G6PC3, CPQ, WASHC5, TMEM127, TMEM117, NSMCE2, FHDC1, CSNK1E, CIAO1, CBARP, BET1,
AMER1, ADRA1D, SLC25A21, GOT2, TCF7L2, MICB, AARS2, ZNF846, ZNF737, WDR36, MEAF6, KDM1A, INPP4A, COX16, CBFB, PTGR3, PROCA1, POLD3, NBPF1, LMO4, BMS1, ARID3A, RNF14, R3HDM2, PSMD14,
OMA1, DAB1, YBEY, TMEM38A, TMCO6, RNASEH1, MLH3, MFF, MCM3AP, HELZ, H2BC13, H2AC13, ARL1, YIF1A, RTEL1, NOC2L, TXNDC9, TOR1AIP1, TEP1, OPRM1, NEMF, MYPOP, GPR6, GPR158, EIF5B,
CSNK1A1, ZNRF1, XIAP, TSPAN10, SCLT1, NPLOC4, ERLEC1, C4orf33, BCKDHB, ASB3, HPF1, DSC3, CCZ1B, STAM2, SLC17A5, RBPJ, PHIP, NOC4L, MRPL58, GDAP1, DDX51, COX18, TM2D1, STEAP1, PIK3R2,
MRPL45, MRPL1, KITLG, ASB13, TRIP12, THEM6, MRPS34, LIPG, KIF11, HDAC2, HAAO, FBXO36, EME2, DYRK4, AFG2A, NUDT6, ENPP3, CMPK2, BIRC2, ADHFE1, NSUN5, NCOA3, MBP, LCORL, AQR,
TMEM106B, SMPD3, SCAND1, SAXO1, RUVBL1, RRAGA, RBM28, PTPRF, PHACTR4, FAM53B, EEFSEC, CFAP418, SREK1IP1, SPIDR, SLC39A10, SAP30L, RSU1, OLA1, NGRN, KIAA1586, KCTD3, CWC27, ATG4C, SCFD1, PCDHB16,
ISOC1, IDH1, ETNPPL, C10orf88, AGK, ZMYM5, ZC3H7A, SRSF9, SH3BP4, PUS7L, NET1, LNPEP, IRAK4, ESRP2, DYNLL1, CTR9, CEP78, SNX16, PRADC1, FRY, ETHE1, EIF1AD, CCT7, BANF1, ASAH2B,
USP4, TRDMT1, TCF12, SNRNP25, SDHAF3, RNF10, RGPD2, RGPD1, POLR3K, P3H4, OPA3, NHSL1, MAPK4, IGFBP5, FKBP10, DISP1, ZSCAN25, ZBTB21, SMCHD1, RPL37, PNRC1, HECTD1, ETV4, ABHD12, XBP1,
RPL6, PTPN11, NMS, ZKSCAN2, SPOPL, COXFA4, INSIG2, HSD17B11, CPSF6, ANKRD28, AGO2, STAT3, SSBP1, SOS1, SCRN3, RAP1GAP, PDE8A, CROT, CIRSR, UBE2M, TOMM70, SEC61A2, PYURF, PVALEF, PIGY

Factor: ZSCAN29 (zinc finger and SCAN domain containing 29)
